microRNA set: GO0009055 electron carrier activity
Species: Rattus norvegicus
Database: miEAA, miRWalk GO mature

microRNAs (2):
- rno-miR-126a-3p
- rno-miR-126a-5p
